Disease: spermatogenic failure 31
Species: Xenopus laevis
Database: Alliance of Genome Resources disease annotations
Description: A male failure due to acephalic spermatozoa that is characterized by oligozoospermia with a high proportion of acephalic sperm that has material basis in homozygous or compound heterozygous mutation in the PMFBP1 gene on chromosome 16q22.2.
Identifier: DOID:0111922
Synonyms: SPGF31
Parent terms: is a autosomal recessive disease; is a male infertility due to acephalic spermatozoa
Evidence codes: IEA electronic annotation

Associated genes (1):
- pmfbp1.L (polyamine modulated factor 1 binding protein 1 L homeolog): implicated via orthology, IEA based on PMFBP1 (Hsa)
